# glucose-6-phosphate dehydrogenase activity

Organism: Pseudomonas aeruginosa PAO1
Source: Gene Ontology annotations
Aspect: molecular function
Evidence codes: IBA biological aspect of ancestor; IEA electronic annotation

Catalysis of the reaction: D-glucose 6-phosphate + NADP+ = D-glucono-1,5-lactone 6-phosphate + NADPH + H+.

Genes annotated directly (2):
- PA5439 (glucose-6-phosphate 1-dehydrogenase): enables, IEA; IBA
- zwf (glucose-6-phosphate 1-dehydrogenase): enables, IEA; IBA

Identifier: GO:0004345
Synonyms: 6-phosphoglucose dehydrogenase activity; D-glucose 6-phosphate dehydrogenase activity; G6PDH; glucose 6-phosphate dehydrogenase (NADP) activity; glucose-6-phosphate 1-dehydrogenase activity; NADP-dependent glucose 6-phosphate dehydrogenase activity
Parent terms: is a oxidoreductase activity, acting on the CH-OH group of donors, NAD or NADP as acceptor
